# negative regulation of phosphatidylcholine biosynthetic process

Organism: Mus musculus
Source: Gene Ontology annotations
Aspect: biological process
Evidence codes: IDA direct assay

Any process that stops, prevents or reduces the frequency, rate or extent of phosphatidylcholine biosynthetic process.

Genes annotated directly (1):
- Lpcat1 (lysophosphatidylcholine acyltransferase 1): acts upstream of or within, IDA (negatively regulates phosphatidylcholine biosynthetic process) PMID:20018880

Identifier: GO:2001246
Synonyms: negative regulation of phosphatidylcholine anabolism; negative regulation of phosphatidylcholine biosynthesis; negative regulation of phosphatidylcholine formation; negative regulation of phosphatidylcholine synthesis
Parent terms: is a negative regulation of phospholipid biosynthetic process; is a regulation of phosphatidylcholine biosynthetic process
Regulates: negatively regulates phosphatidylcholine biosynthetic process
